GO term: clathrin light chain binding
Species: Dictyostelium discoideum
Database: Gene Ontology annotations
Description: Binding to a clathrin light chain.
Identifier: GO:0032051
Parent terms: is a clathrin binding
Aspect: molecular function
Evidence codes: IBA biological aspect of ancestor; IEA electronic annotation

Genes annotated directly (1):
- chcA (clathrin heavy chain): enables, IEA; IBA
